Gene set: MP_ABNORMAL_GLIAL_CELL_APOPTOSIS
Species: Mus musculus
Database: MSigDB 2026.2.Mm, Mammalian Phenotype Ontology
Description: change in the timing or the number of glial cells undergoing programmed cell death
Exact source: MP:0010170

Members (7):
- Trem2 (triggering receptor expressed on myeloid cells 2)
- Galc (galactosylceramidase)
- Pycr2 (pyrroline-5-carboxylate reductase family, member 2)
- Tenm4 (teneurin transmembrane protein 4)
- Tnfrsf21 (tumor necrosis factor receptor superfamily, member 21)
- Tlr4 (toll-like receptor 4)
- Cntf (ciliary neurotrophic factor)
